Organism: Homo sapiens
Source: DisGeNET, curated associations
Class: Disease or Syndrome

Associated genes (15):
- SCN3B (sodium voltage-gated channel beta subunit 3): score 0.50; CLINGEN; 11 papers
- HCN4 (hyperpolarization activated cyclic nucleotide gated potassium channel 4): score 0.37; CLINGEN; 4 papers
- KCNJ5 (potassium inwardly rectifying channel subfamily J member 5): score 0.32; CTD; 1 papers
- CACNA1D (calcium voltage-gated channel subunit alpha1 D): score 0.30; CTD; 1 papers
- CACNA2D1 (calcium voltage-gated channel auxiliary subunit alpha2delta 1): score 0.30; CLINGEN; 4 papers
- CACNB2 (calcium voltage-gated channel auxiliary subunit beta 2): score 0.30; CLINGEN; 6 papers
- KCND3 (potassium voltage-gated channel subfamily D member 3): score 0.30; CLINGEN; 5 papers
- KCNJ8 (potassium inwardly rectifying channel subfamily J member 8): score 0.30; CLINGEN; 6 papers
- MYH6 (myosin heavy chain 6): score 0.30; CTD; 1 papers
- PKP2 (plakophilin 2): score 0.30; CLINGEN; 8 papers
- POMC (proopiomelanocortin): score 0.30; CTD; 1 papers
- SCN1B (sodium voltage-gated channel beta subunit 1): score 0.30; CLINGEN; 7 papers
- SCN2B (sodium voltage-gated channel beta subunit 2): score 0.30; CLINGEN; 5 papers
- SCN10A (sodium voltage-gated channel alpha subunit 10): score 0.30; CLINGEN; 8 papers
- GPD1L (glycerol-3-phosphate dehydrogenase 1 like): score 0.30; CLINGEN; 3 papers

Disease: Sinus Node Dysfunction (disorder)
UMLS: C0428908
